# Elevated erythrocyte AICA-ribotide concentration

Organism: Homo sapiens
Source: Human Phenotype Ontology gene annotations

Concentration of 5-amino-4-imidazolecarboxamide (AICA-riboside) in red blood cells is above the upper limit of normal.

Genes with this phenotype in their diseases (1):
- ATIC (5-aminoimidazole-4-carboxamide ribonucleotide formyltransferase/IMP cyclohydrolase): AICA-ribosiduria (OMIM:608688, 1/1)

Identifier: HP:6000752
Parent terms: is a Abnormal erythrocyte metabolite concentration
